# Kmt2a

Organism: Mus musculus
Source: miEAA, miRTarBase mature

microRNAs (8):
mmu-miR-136-5p, mmu-miR-15a-5p, mmu-miR-181a-5p, mmu-miR-223-3p, mmu-miR-3065-5p, mmu-miR-324-3p, mmu-miR-7b-5p, mmu-miR-9-5p
